Organism: Homo sapiens
Source: Harmonizome dataset GO Biological Process Annotations
Set type: biological process
Association: gene-biological process associations from curated gene annotations
Measurement: association by literature curation

Genes (14):
- BAD (BCL2 associated agonist of cell death)
- SLC25A6 (solute carrier family 25 member 6)
- NTRK3 (neurotrophic receptor tyrosine kinase 3)
- BCL2L11 (BCL2 like 11)
- ITGAV (integrin subunit alpha V)
- TNIP1 (TNFAIP3 interacting protein 1)
- CPSF4 (cleavage and polyadenylation specific factor 4)
- TGFB1 (transforming growth factor beta 1)
- BCL2L1 (BCL2 like 1)
- SERPINB9 (serpin family B member 9)
- EIF2AK2 (eukaryotic translation initiation factor 2 alpha kinase 2)
- ATG7 (autophagy related 7)
- CD4 (CD4 molecule)
- PABPN1 (poly(A) binding protein nuclear 1)

Gene set: modulation by symbiont of host cellular process
Any process in which a symbiont organism modulates the frequency, rate or extent of a cellular process, any process that is carried out at the cellular level, but not necessarily restricted to a single cell, in its host organism. (Gene Ontology, GO_0044068)
Link: http://amigo.geneontology.org/amigo/term/GO:0044068
